Gene set: CBC1842 (DEAF1)
Species: Homo sapiens
Database: Harmonizome dataset NURSA Protein Complexes
Set type: protein complex
Association: protein-protein complex associations by identification of protein in complex recovered using IP-MS
Measurement: protein complex by immuno-precipitation followed by mass spectrometry

Genes (134):
- CD2BP2 (CD2 cytoplasmic tail binding protein 2)
- DDX5 (DEAD-box helicase 5)
- HNRNPA1 (heterogeneous nuclear ribonucleoprotein A1)
- TPR (translocated promoter region, nuclear basket protein)
- STRIP1 (striatin interacting protein 1)
- COPG1 (coat protein complex I subunit gamma 1)
- DDX17 (DEAD-box helicase 17)
- RPS3 (ribosomal protein S3)
- EXOSC6 (exosome component 6)
- AFF1 (ALF transcription elongation factor 1)
- HSPB1 (heat shock protein family B (small) member 1)
- SPTAN1 (spectrin alpha, non-erythrocytic 1)
- HSPD1 (heat shock protein family D (Hsp60) member 1)
- TAF4 (TATA-box binding protein associated factor 4)
- CLTA (clathrin light chain A)
- NOLC1 (nucleolar and coiled-body phosphoprotein 1)
- NOP56 (NOP56 ribonucleoprotein)
- ACTB (actin beta)
- TUBB2A (tubulin beta 2A class IIa)
- NUMA1 (nuclear mitotic apparatus protein 1)
- MYL12B (myosin light chain 12B)
- COPZ1 (coat protein complex I subunit zeta 1)
- HNRNPCL1 (heterogeneous nuclear ribonucleoprotein C like 1)
- SPTBN1 (spectrin beta, non-erythrocytic 1)
- PPP2R1A (protein phosphatase 2 scaffold subunit Aalpha)
- FLNA (filamin A)
- EBNA1BP2 (EBNA1 binding protein 2)
- DIRAS2 (DIRAS family GTPase 2)
- POLR1C (RNA polymerase I and III subunit C)
- MRGBP (MRG domain binding protein)
- PPP2R1B (protein phosphatase 2 scaffold subunit Abeta)
- ZMYM1 (zinc finger MYM-type containing 1)
- RPS14 (ribosomal protein S14)
- HSPA1B (heat shock protein family A (Hsp70) member 1B)
- SMARCC2 (SWI/SNF related BAF chromatin remodeling complex subunit C2)
- STRN (striatin)
- COPB2 (coat protein complex I subunit beta 2)
- SAMD1 (sterile alpha motif domain containing 1)
- TP53BP1 (tumor protein p53 binding protein 1)
- DIDO1 (death inducer-obliterator 1)
- SNRNP200 (small nuclear ribonucleoprotein U5 subunit 200)
- FLNB (filamin B)
- HNRNPR (heterogeneous nuclear ribonucleoprotein R)
- MDC1 (mediator of DNA damage checkpoint 1)
- AP1S1 (adaptor related protein complex 1 subunit sigma 1)
- TCOF1 (treacle ribosome biogenesis factor 1)
- SF3B2 (splicing factor 3b subunit 2)
- SLTM (SAFB like transcription modulator)
- STRIP2 (striatin interacting protein 2)
- MKI67 (marker of proliferation Ki-67)
- RFC4 (replication factor C subunit 4)
- POLDIP3 (DNA polymerase delta interacting protein 3)
- SF3A1 (splicing factor 3a subunit 1)
- HNRNPM (heterogeneous nuclear ribonucleoprotein M)
- SET (SET nuclear proto-oncogene)
- ILF3 (interleukin enhancer binding factor 3)
- DEAF1 (DEAF1 transcription factor)
- RPLP2 (ribosomal protein lateral stalk subunit P2)
- HNRNPUL2 (heterogeneous nuclear ribonucleoprotein U like 2)
- RPRD2 (regulation of nuclear pre-mRNA domain containing 2)
- EEF1A2 (eukaryotic translation elongation factor 1 alpha 2)
- MYH4 (myosin heavy chain 4)
- RFC1 (replication factor C subunit 1)
- KPNA2 (karyopherin subunit alpha 2)
- FIP1L1 (factor interacting with PAPOLA and CPSF1)
- CDC5L (cell division cycle 5 like)
- RFC2 (replication factor C subunit 2)
- COPG2 (coat protein complex I subunit gamma 2)
- HNRNPU (heterogeneous nuclear ribonucleoprotein U)
- COPE (coat protein complex I subunit epsilon)
- ARID3B (AT-rich interaction domain 3B)
- RBM39 (RNA binding motif protein 39)
- HSPA8 (heat shock protein family A (Hsp70) member 8)
- CHD8 (chromodomain helicase DNA binding protein 8)
- DAB2IP (DAB2 interacting protein)
- PPP1R10 (protein phosphatase 1 regulatory subunit 10)
- NCOR1 (nuclear receptor corepressor 1)
- GATAD2B (GATA zinc finger domain containing 2B)
- EXOSC9 (exosome component 9)
- ABCF1 (ATP binding cassette subfamily F member 1)
- HSPA9 (heat shock protein family A (Hsp70) member 9)
- CSTF2 (cleavage stimulation factor subunit 2)
- FGFR1OP2 (FGFR1 oncogene partner 2)
- SCAF8 (SR-related CTD associated factor 8)
- RPLP0 (ribosomal protein lateral stalk subunit P0)
- TOP2A (DNA topoisomerase II alpha)
- CDK9 (cyclin dependent kinase 9)
- MED20 (mediator complex subunit 20)
- WNK1 (WNK lysine deficient protein kinase 1)
- NONO (non-POU domain containing octamer binding)
- RPL29 (ribosomal protein L29)
- PRPF8 (pre-mRNA processing factor 8)
- POLR1G (RNA polymerase I subunit G)
- S100A7 (S100 calcium binding protein A7)
- SYMPK (symplekin scaffold protein)
- PPP2CB (protein phosphatase 2 catalytic subunit beta)
- CCDC157 (coiled-coil domain containing 157)
- BCAS2 (BCAS2 pre-mRNA processing factor)
- HNRNPC (heterogeneous nuclear ribonucleoprotein C)
- POLR1A (RNA polymerase I subunit A)
- SEPTIN2 (septin 2)
- SRP14 (signal recognition particle 14)
- TUBB (tubulin beta class I)
- LARP7 (La ribonucleoprotein 7, transcriptional regulator)
- BLM (BLM RecQ like helicase)
- RIF1 (replication timing regulatory factor 1)
- MAT2A (methionine adenosyltransferase 2A)
- DDX52 (DExD-box helicase 52)
- TUBB3 (tubulin beta 3 class III)
- CNOT1 (CCR4-NOT transcription complex subunit 1)
- SART1 (spliceosome associated factor 1, recruiter of U4/U6.U5 tri-snRNP)
- STRN4 (striatin 4)
- COPA (coat protein complex I subunit alpha)
- FNBP4 (formin binding protein 4)
- STRN3 (striatin 3)
- MAX (MYC associated transcriptional regulator X)
- RACGAP1 (Rac GTPase activating protein 1)
- CLASP2 (cytoplasmic linker associated protein 2)
- PDCD10 (programmed cell death 10)
- NPM1 (nucleophosmin 1)
- COPB1 (coat protein complex I subunit beta 1)
- PRRC2A (proline rich coiled-coil 2A)
- ARCN1 (archain 1 coat protein complex I subunit delta)
- ACTL6A (actin like 6A)
- SNRPD3 (small nuclear ribonucleoprotein D3 polypeptide)
- ZSCAN25 (zinc finger and SCAN domain containing 25)
- MFAP1 (microfibril associated protein 1)
- RPS19 (ribosomal protein S19)
- PCBP2 (poly(rC) binding protein 2)
- CTTNBP2NL (CTTNBP2 N-terminal like)
- POLR2A (RNA polymerase II subunit A)
- BAX (BCL2 associated X, apoptosis regulator)
- GAPDH (glyceraldehyde-3-phosphate dehydrogenase)
- LMNA (lamin A/C)
